Organism: Rattus norvegicus
Source: miEAA, GO Annotations indirect mature

microRNAs (1):
rno-miR-30a-5p

microRNA set: phospholipid transporter activity (GO:0005548)
